Set: Insulin/IGF pathway-protein kinase B signaling cascade
Species: Homo sapiens
Database: Harmonizome dataset PANTHER Pathways
Link: http://www.pantherdb.org/pathway/pathDetail.do?clsAccession=P00033
Set type: pathway
Association: protein-pathway associations from curated pathways
Measurement: association by literature curation

Genes (22):
FOXO1 FOXO3 GSK3A GSK3B IGF1 IGF1R IGF2 IGF2R INPPL1 INS INSR INSRR IRS1 IRS2 IRS4 MDM2 MDM4 PDPK1 PIK3CA PTEN TSC1 TSC2
